# Epilepsy

Organism: Homo sapiens
Source: Harmonizome dataset DISEASES Experimental Gene-Disease Association Evidence Scores 2025
Set type: disease
Association: gene-disease associations by integrating evidence from experimental studies
Measurement: genetic association by data aggregation from genome-wide association and other genetic association studies

A brain disorder characterized by episodes of abnormally increased neuronal discharge resulting in transient episodes of sensory or motor neurological dysfunction, or psychic dysfunction. These episodes may or may not be associated with loss of consciousness or convulsions.. A disorder characterized by recurrent episodes of paroxysmal brain dysfunction due to a sudden, disorderly, and excessive neuronal discharge. Epilepsy classification systems are generally based upon: (1) clinical features of the seizure episodes (e.g., motor seizure), (2) etiology (e.g., post-traumatic), (3) anatomic site of seizure origin (e.g., frontal lobe seizure), (4) tendency to spread to other structures in the brain, and (5) temporal patterns (e.g., nocturnal epilepsy) (MeSH).|A disorder characterized by recurrent seizures (Experimental Factor Ontology, EFO_0000474)

Genes (74):
- SCN1A (sodium voltage-gated channel alpha subunit 1)
- TTC21B (tetratricopeptide repeat domain 21B)
- SCN9A (sodium voltage-gated channel alpha subunit 9)
- GMPS (guanosine monophosphate synthase)
- SLC33A1 (solute carrier family 33 member 1)
- MISO1 (mitochondrial inner membrane subdomain organizer 1)
- PLCH1 (phospholipase C eta 1)
- ASS1 (argininosuccinate synthase 1)
- FUBP3 (far upstream element binding protein 3)
- HMCN2 (hemicentin 2)
- CAMSAP2 (calmodulin regulated spectrin associated protein family member 2)
- INAVA (innate immunity activator)
- GPR25 (G protein-coupled receptor 25)
- PCDH7 (protocadherin 7)
- NFE2L1 (NFE2 like bZIP transcription factor 1)
- SNX11 (sorting nexin 11)
- CBX1 (chromobox 1)
- PRR15L (proline rich 15 like)
- COPZ2 (coat protein complex I subunit zeta 2)
- CDK5RAP3 (CDK5 regulatory subunit associated protein 3)
- SKAP1 (src kinase associated phosphoprotein 1)
- PNPO (pyridoxamine 5'-phosphate oxidase)
- JPT2 (Jupiter microtubule associated homolog 2)
- CRAMP1 (cramped chromatin regulator 1)
- IFT140 (intraflagellar transport 140)
- MAPK8IP3 (mitogen-activated protein kinase 8 interacting protein 3)
- MMP27 (matrix metallopeptidase 27)
- MMP8 (matrix metallopeptidase 8)
- MMP20 (matrix metallopeptidase 20)
- MMP1 (matrix metallopeptidase 1)
- MMP10 (matrix metallopeptidase 10)
- PTPRK (protein tyrosine phosphatase receptor type K)
- THEMIS (thymocyte selection associated)
- SP2 (Sp2 transcription factor)
- SP6 (Sp6 transcription factor)
- CHRM3 (cholinergic receptor muscarinic 3)
- GABRA2 (gamma-aminobutyric acid type A receptor subunit alpha2)
- ATAD2B (ATPase family AAA domain containing 2B)
- GABRG1 (gamma-aminobutyric acid type A receptor subunit gamma1)
- KLHL29 (kelch like family member 29)
- SAMD12 (sterile alpha motif domain containing 12)
- MED30 (mediator complex subunit 30)
- EXT1 (exostosin glycosyltransferase 1)
- VRK2 (VRK serine/threonine kinase 2)
- TRIM36 (tripartite motif containing 36)
- KLHL9 (kelch like family member 9)
- IFNA1 (interferon alpha 1)
- IFNA2 (interferon alpha 2)
- IFNA13 (interferon alpha 13)
- IFNA5 (interferon alpha 5)
- IFNA8 (interferon alpha 8)
- IFNA6 (interferon alpha 6)
- KRTAP21-3 (keratin associated protein 21-3)
- KRTAP11-1 (keratin associated protein 11-1)
- KRTAP21-2 (keratin associated protein 21-2)
- KRTAP8-1 (keratin associated protein 8-1)
- KRTAP7-1 (keratin associated protein 7-1)
- KRTAP21-1 (keratin associated protein 21-1)
- ZEB2 (zinc finger E-box binding homeobox 2)
- TBC1D32 (TBC1 domain family member 32)
- GRM3 (glutamate metabotropic receptor 3)
- STMND1 (stathmin domain containing 1)
- ADPGK (ADP dependent glucokinase)
- BBS4 (Bardet-Biedl syndrome 4)
- TNKS (tankyrase)
- CNEP1R1 (CTD nuclear envelope phosphatase 1 regulatory subunit 1)
- HEATR3 (HEAT repeat containing 3)
- HACE1 (HECT domain and ankyrin repeat containing E3 ubiquitin protein ligase 1)
- NEMP2 (nuclear envelope integral membrane protein 2)
- NAB1 (NGFI-A binding protein 1)
- GLS (glutaminase)
- KIAA2012 (KIAA2012)
- FZD7 (frizzled class receptor 7)
- CDK15 (cyclin dependent kinase 15)
